Transcription factor: MYB77 (AT3G50060) (part 6 of 6)
Species: Arabidopsis thaliana
Database: AGRIS AtRegNet

DAP-seq targets, PMID 27203113, continued:
HDS, HEB1, HEC1, HEC2, HEC3, HEI10, hemb2, HEMC, HEME1, HEMG2, HEN4, HERK1, HEXO1, HEXO3, HGL1, HGO, HGPT, HHP1, HHP2, HHP3, HHP4, HIK, HINT 2, HIPL2, HIPP20,
HIPP21, HIPP27, HIR1, HIR2, HIS1-3, HIS4, HISN5B, HIT3, HK1, HK2, HK5, HKL1, HKL3, HKT1, HL, HLECRK, HLS1, HMA1, HMA2, HMA3, HMA4, HMG, HMG1, HMG2, HMGA,
HMGB1, HMGB5, HMGB6, HMGS, HMT-1, HMT3, HO2, HO3, HOG1, HOL1, HOL2, HON4, HON5, HOS3-1, HPR, HPT1, HRD, HRS1, HS1, HSA32, HSC70-1, HSD3, HSF3, HSFA1D, HSFA1E,
HSFA2, HSFA3, HSFA6A, HSFA6B, HSFA7A, HSFA9, HSFB3, HSFB4, HSFC1, HSI2, HSK, HSL1, HSL2, HSP17.4, HSP17.6A, HSP17.6II, HSP21, HSP60, HSP60-2, HSP60-3A, Hsp70-15, Hsp70b, HSP81-2, Hsp81.4, HSP90.1,
HSP91, HSP93-III, HSPRO2, HT1, HTA11, HTA12, HTA13, HTA7, HTA9, HTB2, HTB4, HTB9, HTH, HTR11, HTR12, HUA1, HUA2, HUB1, HUB2, HVA22A, HVA22C, HVA22E, HVA22F, HVA22G, HVA22H,
HVA22J, HVA22K, HVT1, HWI1, HWS, HXK1, HXK3, HY5, HYD1, HYR1, IAA1, IAA10, IAA12, IAA13, IAA14, IAA15, IAA16, IAA18, IAA19, IAA2, IAA20, IAA29, IAA30, IAA33, IAA5,
IAA7, IAA8, IAA9, IAGLU, IAR1, IAR4, IBH1, IBM1, IBR10, IBR5, IBS1, ICK1, ICK3, ICK5, ICL, ICME-LIKE1, ICS2, ICU2, IDD1, IDD14, IDD2, IDD4, IDD5, IDH-IV, IDH-V,
IDH2, IDL1, IDL3, IDL5, IGMT4, IGMT5, IGPD, ILA, ILL1, ILL3, ILL5, ILL6, ILP1, ILR1, ILR2, ILR3, IMB1, IMD3, IMK2, IMPA-1, IMPA-4, IMPA-5, IMPA-6, IMPA-7, IMPA-8,
IMPA-9, IMPL1, IMPL2, IMS2, INP1, INT1, INT2, INT3, INT4, INV-E, IOS1, IP5PI, IP5PII, iPGAM2, IPMI1, IPMI2, IPP1, IPS1, IPT1, IPT2, IPT3, IPT5, IPT7, IPT8, IPT9,
IQD13, IQD14, iqd15, IQD16, iqd17, IQD18, IQD19, iqd2, IQD20, iqd21, IQD22, IQD23, IQD25, IQD27, IQD28, IQD29, IQD3, IQD30, IQD31, iqd32, iqd33, Iqd4, IRE1-1, IREG3, IRT1,
IRT2, IRX1, IRX12, IRX14, IRX14-L, IRX15, IRX15-L, IRX3, IRX6, IRX9, IRX9-L, ISA3, ISPD, ISU1, ITN1, ITPK1, IVD, IWS1, IYO, J2, J20, J3, J8, JAC1, JAG,
JAL22, JAL23, JAL34, JAR1, JAX1, JAZ11, JAZ3, JAZ4, JAZ5, JAZ6, JLO, JMJ14, JMJD5, JMT, JOSL, JP630, JR1, JRG21, KAB1, KAC1, KAC2, KAN2, KAN3, KAPP, KASI,
KAT1, KAT2, KAT3, KAT5, KCO2, KCO3, KCO5, KCO6, KCR2, KCS1, KCS10, KCS11, KCS12, KCS13, KCS15, KCS16, KCS18, KCS19, KCS2, KCS20, KCS3, KCS4, KCS6, KCS8, KDR,
KDTA, KEA1, KEA2, KEA3, KEA4, KEA6, KEG, KELP, KEU, KICP-02, KIN1, KIN10, KIN11, KINESIN-13A, KIS, KLCR2, KMS1, KMS2, KNAT1, KNAT2, KNAT3, KNAT6, KNAT7, KOM, KOR2,
KP1, KPHMT1, KPL, KRP2, KRP6, KT1, KT2/3, KT5, KTF1, KTI1, KUF1, KUOX1, KUP10, KUP11, KUP5, KUP6, KUP9, LAC1, LAC10, LAC11, LAC12, LAC13, LAC14, LAC16, LAC17,
LAC3, LAC5, LAC7, LAC8, LACS2, LACS3, LACS4, LACS8, LACS9, LAF3, LAP2, LAP6, LARP1b, LARP1c, LARP6a, LARP6b, LAS, LAS1, LATE, LAZ5, LBD1, LBD11, LBD15, LBD16, LBD18,
LBD20, LBD21, LBD25, LBD27, LBD29, LBD31, LBD37, LBD38, LBD39, LBD4, LBD40, LBD42, LBD7, LCAT3, LCD, LCL1, LCR, LCR1, LCR10, LCR12, LCR13, LCR14, LCR15, LCR16, LCR17,
LCR20, LCR28, LCR29, LCR31, LCR32, LCR33, LCR34, LCR35, LCR36, LCR37, LCR42, LCR43, LCR48, LCR49, LCR5, LCR54, LCR55, LCR56, LCR6, LCR61, LCR62, LCR63, LCR68, LCR69, LCR7,
LCR8, LCR80, LCR82, LCR83, LCR9, LCV1, LD, LDA, LDL3, LEA, LEA3, LEA4-5, LEA7, LEC1, LEC2, LECRKA4.2, LECRKA4.3, LEJ2, LEW3, LFR, LGT9, LHB1B2, LHCA4, Lhca5, Lhca6,
LHCB2.1, LHCB2.3, LHCB4.1, LHCB4.2, LHCB5, LHT1, LHT2, LHT7, LHW, LHY, LIF2, LIG1, LigB, LIL3:1, LIL3:2, LINC2, LINC4, LIP1, LIS, LLG1, LNG1, LNO1, LOB, LOG1, LOG2,
LOG3, LOG4, LOG5, LOG6, LOG7, LOG8, LOH1, LOH2, LOJ, LOL1, LON1, LON2, LON3, LON4, LOS2, LOS4, LOV1, LOX1, LOX2, LOX3, LOX5, LOX6, LP1, LPA2, LPA3,
LPA66, LPAT4, LPLAT1, LPLAT2, LPP4, LPPbeta, LPPepsilon1, LPPepsilon2, LPR1, LpxD1, LpxK, LQY1, LRB1, LRB3, LrgB, LRL1, LRL2, LRL3, LRP1, LRR XI-23, LRX1, LRX2, LRX3, LSF1, LSF2,
LSH1, LSH10, LSH2, LSH4, LSH6, LSH7, LSH9, LSM3A, LSM3B, LSM8, LSMT-L, LST8-1, LST8-2, LSU1, LSU2, LSU4, LTA2, LTA3, LTI65, LTI78, LTL1, LTP, LTP12, LTP4, LTP6,
LTPG1, LTPG2, LUG, LUL1, LUL3, LUL4, LUP1, LUP2, LUP5, LURE1.1, LURE1.2, LURE1.6, LURP1, LYK2, LYK3, LYK4, LYK5, LYM1, LYM3, LysoPL2, LZF1, M10, M17, MAA3, MAB1,
MAC3A, MAC5A, MAC5B, MAF1, MAF3, MAF4, MAF5, MAG1, MAG2, MAKR1, MAKR3, MAKR4, MAM1, MAML-4, MAN1, MAN6, MAN7, MAP18, MAP1A, MAP1B, MAP65-1, MAP65-2, MAP65-7, MAP70-2, MAPKKK14,
MAPKKK15, MAPKKK16, MAPKKK17, MAPKKK18, MAPKKK19, MAPKKK20, MAPKKK5, MAPR3, MAPR4, MAX2, MBD02, MBD10, MBD11, MBD3, MBD4, MBD5, MBD7, MBD8, MBF1B, MBF1C, MBP1, MBP2, MBR1, MBR2, MC3,
MC4, MC5, MC8, MCA1, MCCA, MCM3, MCM4, MCM6, MCM9, MCT1, MCT2, MDA1, MDAR1, MDAR6, MDHAR, MDO1, MDP40, MEA, MEB2, MED10A, MED21, MED31, MED8, MED9, MEE11,
MEE12, MEE13, MEE15, MEE16, MEE18, MEE20, MEE21, MEE22, MEE23, MEE25, MEE26, MEE27, MEE29, MEE38, MEE39, MEE44, MEE48, MEE51, MEE55, MEE59, MEE62, MEE66, MEE69, MEE8, MEE9,
MEF22, MEF7, MEF8S, MEF9, MEI1, MEK1, MEKK1, MEKK3, MEMB11, MEMB12, MENG, MES1, MES10, MES13, MES16, MES17, MES19, MES5, MES6, MES7, MES9, MET1, MET18, MFDX1, MFDX2,
Mfl1, MFP2, MGDC, MGH3, MGL, MGP, MGP2, MGP4, MGT1, MGT10, MGT2, MGT4, MGT5, MGT6, MGT9, MHK, MHX, MIA40, MIF1, MIF3, MIND, MINE1, MIOX1, MIOX2, MIOX4,
MIPS1, MIPS2, MIPS3, MIR156c, MIR156e, MIR156g, MIR157a, MIR157b, MIR157c, MIR159a, MIR159c, MIR160a, MIR160c, MIR161, MIR163, MIR164a, MIR164b, MIR164c, MIR165a, MIR165b, MIR166a, MIR166b, MIR166d, MIR166e, MIR166f,
MIR167a, MIR167d, MIR168a, MIR168b, MIR169c, MIR169g, MIR169i, MIR169k, MIR169n, MIR170, MIR171b, MIR171c, MIR172a, MIR172c, MIR2111a, MIR2111b, MIR319a, MIR390a, MIR393b, MIR394a, MIR394b, MIR395a, MIR395c, MIR395f, MIR396b,
MIR397a, MIR398b, MIR398c, MIR399c, MIR399e, MIR403, MIR404, MIR405d, MIR406, MIR408, MIR417, MIR418, MIR419, MIR777, MIR779, MIR823, MIR825, MIR827, MIR830, MIR832, MIR834, MIR837, MIR838, MIR840, MIR842,
MIR844, MIR846, MIR849, MIR853, MIR858a, MIR860, MIR862, MIR863, MIR866, MIR867, MIR869, MIRO1, MIRO2, MIRO3, MIS12, MIZ1, MK, MKK10, MKK2, MKK3, MKK5, MKK7, MKK9, ML1, ML2,
ML3, ML4, ML5, MLH1, MLO1, MLO11, MLO12, MLO14, MLO15, MLO4, MLO6, MLO7, MLO8, MLO9, MLP-300B, MLP168, MLP28, MLP328, MLP329, MLP34, MLP43, MLS, MMD1, mMDH1, MMH-1,
MMP, MMT, MMZ1, MMZ3, MNP, MNS1, MO1, MOD1, MOM, MOR1, MORF1, MORF4, MORF6, MOS2, MOS4, MOS6, MOS7, MOT1, MP, MPK1, MPK10, MPK11, MPK17, MPK18, MPK19,
MPK20, MPK3, MPK6, MPK7, MPPalpha, MRB1, MRD1, MRE11, MRH1, MRH2, MRH6, MRL1, MRL7, MRL7-L, MRN1, MS1, MS2, MS3, MS5, MSBP1, mSFC1, MSH2, MSH3, MSH5, MSH6,
MSH7, MSI1, MSL10, MSL2, MSL3, MSL5, MSL9, MSP2, MSR1, MSR2, MSRA5, MSRB6, MSRB7, MSRB8, MSRB9, MSS1, MSS3, MT2A, MTA, MTHFR1, MTHFR2, MTK, mtLPD1, MTM1, MTM2,
MTN1, MTO3, MTP11, MTPB1, MTSSB, MUB1, MUB2, MUB4, MUB5, MUB6, MUG2, MUG3, MUG7, MUG8, MUM4, MUR1, MURE, MUS81, MUTE, MVD1, MYA1, MYB0, MYB1, MYB102, MYB104,
MYB105, MYB107, MYB108, MYB109, MYB11, MYB110, MYB111, MYB112, MYB114, MYB115, MYB116, MYB118, MYB12, MYB120, MYB122, MYB13, MYB14, MYB15, MYB17, MYB20, MYB23, MYB25, MYB27, MYB28, MYB29,
MYB3, MYB30, MYB305, MYB31, MYB32, MYB33, MYB34, MYB36, MYB39, MYB3R-3, MYB3R-4, MYB3R-5, MYB3R2, MYB41, MYB43, MYB45, MYB46, MYB47, MYB49, MYB4R1, MYB5, MYB50, MYB51, MYB52, MYB53,
MYB54, MYB55, MYB56, MYB57, MYB59, MYB6, MYB60, MYB62, MYB64, MYB66, MYB67, MYB68, MYB69, MYB7, MYB70, MYB72, MYB73, MYB77, MYB78, MYB79, MYB81, MYB82, MYB84, MYB85, MYB86,
MYB87, MYB88, MYB9, MYB90, MYB92, MYB93, MYB96, MYB97, MYB98, MYB99, MYBL2, MYBR1, MYC2, MYC3, MYC4, NAC004, NAC005, NAC006, NAC007, NAC010, NAC011, NAC012, NAC019, NAC023, NAC025,
NAC028, NAC032, NAC041, NAC042, NAC045, NAC046, NAC047, NAC048, NAC050, NAC052, NAC057, NAC062, NAC063, NAC065, NAC066, NAC073, NAC074, NAC075, NAC077, NAC080, NAC083, NAC085, NAC090, NAC093, NAC099,
NAC1, NAC100, NAC101, NAC102, NAC103, NAC2, NAC3, NAC6, NACA5, NAD-ME1, NAD-ME2, NADK1, NADK2, NADK3, NADP-ME1, NADP-ME2, NADP-ME4, NAF1, NAGK, NAGS2, NAK, NAKR1, NAKR2, NAKR3, NAM,
NAMT1, NANA, NAP1;3, NAP57, NAP7, NARA5, NAS1, NAS2, NAS4, NAT12, NAT7, NAT8, NAXT1, NBR1, NBS1, NCED2, NCED3, NCED4, NCED5, NCED6, NCED9, NCLPP7, NCRK, NCS1, NDA1,
NDA2, NDB3, NDC1, NdhN, NdhS, NDL1, NDL2, NDPK1, NDPK2, NDR1, NDT1, NDT2, NEDD1, NEK2, NEK3, NEK5, NERD, NET1A, NET1B, NET1C, NET2C, NET2D, NET4B, NF-YA3, NF-YA4,
NF-YA6, NF-YA8, NF-YB13, NF-YB2, NF-YB3, NF-YB5, NF-YB7, NF-YB8, NF-YC3, NF-YC4, NF-YC6, NF-YC7, NF-YC8, NF-YC9, NFC5, NFD2, NFS1, NFU1, NFU3, NFU4, NFU5, NFXL1, NFXL2, NGA1, NGA2,
NGA3, NGA4, NHL1, NHL2, NHL25, NHL3, NHO1, NHX3, NHX4, NHX6, NHX8, NIA1, NIA2, NiaP, NIC1, NIC3, NIG, NIG1, NIK1, NIK2, NIK3, NIMIN-2, NIP1;2, NIP2, NIP2;1,
NIP4;1, NIP4;2, NIP5;1, NIP6;1, NIP7;1, NIR1, NIT2, NIT3, NKS1, NLM1, NLP1, NLP7, NMD3, NMNAT, NMT1, NMT2, NOA1, NodGS, NOF1, NOI, NOL, NOV, NP2, NPC1, NPC2,
NPC3, NPC4, NPC5, NPC6, NPG1, NPGR1, NPGR2, NPH3, NPH4, NPQ4, NPQ7, NPR1, NPR4, NPSN12, NPU, NPY2, NPY3, NPY5, NQR, NRAMP2, NRAMP4, NRAMP5, NRP1, NRPA1, NRPA2,
NRPB1, NRPB10, NRPB2, NRPB3, NRPB4, NRPB6B, NRPB7, NRPB8A, NRPB9B, NRPC1, NRPC2, NRPD1A, NRPD2A, NRPD4, NRPD7, NRT1.1, NRT1.5, NRT1.6, NRT1.7, NRT1.8, NRT1:2, NRT2.2, NRT2.3, NRT2.4, NRT2.5,
NRT2.6, NRT2.7, NS2, NSH3, NSH4, NSH5, NSI, NSL1, NSN1, NSP3, NSP4, NSP5, NST-K1, NTL8, NTM1, NTMC2T4, NTMC2T6.1, NTMC2T6.2, NTRA, NTRB, NTRC, NTT, NUB, NUB1, NUC,
NUC-L1, NUDT11, NUDT21, NUDT22, NUDT24, NUDT4, NUDX19, NUDX25, NUDX27, NUP1, NUP155, NVL, NYE1, OASA1, OASC, OBE1, OBF5, OBP1, OBP4, OCT1, OCT2, OCT3, OCT4, OCT6, OEP16-1,
OEP16-3, OEP37, OEP80, OFP1, OFP11, OFP12, OFP13, OFP14, OFP15, OFP16, OFP18, OFP2, OFP3, OFP5, OFP6, OFP7, OFP8, OFP9, OGG1, OHP2, OLEO1, OLEO3, OLEO4, OLI2, OMT1,
OPCL1, OPR2, OPR3, OPS, OPT1, OPT3, OPT4, OPT5, OPT6, OPT7, OPT8, OPT9, ORA47, ORA59, ORC2, ORC4, ORC5, ORC6, ORG1, ORG4, ORP1A, ORP1B, ORP1C, ORP1D, ORP2A,
ORP3B, ORP3C, ORP4A, ORP4B, ORP4C, ORTHL, OSB1, OSB3, OTLD1, OTP43, OTP80, OTP81, OTP87, OTS2, OVA1, OVA5, OWL1, OXA1, OXP1, OXS2, OZF1, OZF2, P1R1, p24delta5, P4H13,
P58IPK, P5CR, P5CS1, P5CS2, PA2, PA200, PAA1, PAA2, PAB1, PAB6, PAB7, PAB8, PABN1, PAD1, PAD2, PAD4, PAE2, PAF2, PAG1, PAL1, PAL2, PAL3, PAL4, PAM1, PANC,
PANK2, PAO1, PAO3, PAO4, PAO5, PAP10, PAP11, PAP12, PAP13, PAP14, PAP15, PAP16, PAP17, PAP19, PAP2, PAP22, PAP23, PAP24, PAP25, PAP26, PAP28, PAP29, PAP3, PAP7, PAP8,
PAP9, PAR1, PAR2, PARC6, PARG2, PARP1, PARP2, PARVUS, PAS1, PAS2, PAT1, PAT2, PATL1, PBB1, PBB2, PBD1, PBG1, PBL1, PBP1, PBS2, PBS3, PC-MYB1, PCAP1, PCFS4, PCK1,
PCK2, PCME, PCN, PCNA1, PCR11, PCR2, PCS1, PD1, PDC2, PDCB4, PDCB5, PDE135, PDE149, pde194, PDE320, PDE329, PDE331, PDE337, PDE340, PDF1, PDF1.2, PDF1.2b, PDF1.3, PDF1.4, PDF1.5,
PDF1A, PDF1B, PDF2.1, PDF2.5, PDH-E1 ALPHA, PDH-E1 BETA, PDIL1-2, PDIL1-3, PDIL1-4, PDIL1-5, PDIL1-6, PDIL2-2, PDIL2-3, PDIL5-1, PDIL5-2, PDIL5-3, PDK, PDLP2, PDLP3, PDLP4, PDLP6, PDLP7, PDS1, PDS3, PDV1,
PDX1.1, PDX1.2, PDX2, PECT1, PEI1, PEL3, PELPK1, PELPK2, PEN1, PEN2, PEN3, PEP, PEP7, PEPKR2, PEPR1, PEPR2, PER4, PERK10, PERK12, PERK14, PERK15, PERK4, PERK5, PERK8, PERK9,
PES1, PES2, PETE1, PEX1, PEX10, PEX11C, PEX11E, PEX12, PEX13, PEX14, PEX3-1, PEX4, PEX5, PFA-DSP1, PFA-DSP2, PFA-DSP3, PFA-DSP4, PFD1, PFD3, PFD6, PFI, PFK3, PFK4, PFK5, PFK6,
PFK7, PFN2, PFT1, PG1, PG2, PGA4, PGAZAT, PGDH, PGGT-I, PGI1, PGIP1, PGK1, PGL1, PGL2, PGL4, PGL5, PGLCT, PGLP2, PGM, PGM2, PGM3, PGN, PGP1, PGP10, PGPS2,
PGR5, PGSIP1, PGSIP3, PGSIP4, PGSIP6, PGSIP7, PH1, PHB, PHB2, PHB3, PHB5, PHB7, PHI-1, PHO1, PHO1;H1, PHO2, PHOS32, PHOT1, PHOT2, Phox1, Phox2, Phox3, Phox4, PHP, PHR1,
PHS1, PHS2, PHT1;2, PHT1;3, PHT1;4, PHT1;8, PHT3;3, PHT4;1, PHT4;2, PHT4;3, PHT4;5, PHV, PHYA, PHYB, PHYC, PHYE, PHYLLO, PI-4KBETA1, PI-4KBETA2, PI4K GAMMA 1, PI4K GAMMA 7, PIA1, PID, PID2, PIE1,
PIF4, PIF7, PIL5, PIL6, PIMT1, PIN1, PIN3, PIN6, PIN7, PIP, PIP1;4, PIP1;5, PIP1A, PIP1B, PIP2;4, PIP2;8, PIP2A, PIP2B, PIP2E, PIP3, PIP5K2, PIP5K3, PIP5K6, PIPK10, PIR121,
PIRL2, PIRL3, PIRL4, PIRL5, PIRL7, PIRL9, PIT1, PK1, PK1B, PK3, PKDM7D, PKP-ALPHA, PKp3, PKS2, PKS4, PKT3, PLA-I{beta]2, PLA2-GAMMA, PLAT3, PLC1, PLC5, PLC9, PLDALPHA1, PLDALPHA2, PLDALPHA3,
PLDBETA2, PLDDELTA, PLDGAMMA1, PLDGAMMA2, PLL1, PLL3, PLL4, PLL5, PLP1, PLP4, PLP6, PLP8, PLP9, PLPB, PLT2, PM-ANT, PMAT2, PMD2, PMDH1, PME1, PME2, PME3, PME31, PME38, PME44,
PME5, PME61, PME7, PMEI1, PMEPCRA, PMEPCRF, PMH1, PMH2, PMI1, PMP22, PMR6, PMSR1, PMSR2, PMSR3, PMT1, PMT2, PMT6, PMZ, PNG1, PNP-A, PnsB1, PnsB2, PnsB3, PnsB5, PnsL1,
PnsL3, Pnsl5, PNT1, POD1, POK, POK1, POK2, POLA2, POLD2, POLD3, POLGAMMA1, POLGAMMA2, POLH, Pol{lambda}, POM1, POP1, POP4, POR C, PORA, PORB, PP2-A10, PP2-A12, PP2-A14, PP2-A3, PP2-A7,
PP2-A8, PP2-A9, PP2-B1, PP2-B11, PP2-B12, PP2-B14, PP2-B5, PP2-B6, PP2-B7, PP2A-1, PP2A-2, PP2AA2, PP2AA3, PP2C5, PP2C52, PP2C74, PP2CA, PP7, PPa1, PPC1, PPC2, PPC3, PPC4, PPCK1, PPCK2,
PPD1, PPD5, PPD6, PPDK, PPI1, PPI2, PPK1, pPLAIIIbeta, PPOX, PPR2, PPR40, PPR596, PPX2, PQL3, PR-1-LIKE, PR5, PR5K, PRA1.A3, PRA1.B3, PRA1.B4, PRA1.B5, PRA1.G1, PRA1.G2, PRA7, PRA8,
PRAF1, PRF4, PRF5, PRH75, PRHA, PRK, PRK1, PRK4, PRK5, PRK6, PRMT10, PRMT1A, PRMT3, PRMT4B, PRMT6, PRN, PROPEP2, PROPEP3, PROPEP5, PROPEP6, PRORP1, PRORP2, PRORP3, PROT1, PROT2,
PRP1, PRP3, PRP39-2, PRP4, PRP40A, PRP40B, PRPL28, PRPL35, PRPS20, PRR1, PRR3, PRR5, PRR7, PRR9, PRS, PRS2, PRS3, PRT1, Prx37, PRX52, PRXCB, PRXR1, PS2, PSAD-1, PSAD-2,
PSAE-1, PSAE-2, PSAH2, PSAT1, PSB28, PSB29, PSBO1, PSBO2, PSBQ-2, PSBR, PSBW, PSBY, PSD3, PSEUDOSRKA, PSF1, PSF2, PSK1, PSK2, PSK3, PSK4, PSKR1, PSRP2, PSRP3/2, PSRP5, PSRP6,
PSS1, PSY1R, PTAC12, PTAC13, PTAC14, PTAC16, PTAC5, PTAC9, PTB2, PTB3, PTF1, PTI1-4, PTL, PTM, PTR1, PTR2, PTR3, PTR4, PTR5, PTR6, PUB12, PUB19, PUB22, PUB23, PUB24,
PUB25, PUB26, PUB29, PUB39, PUB43, PUB49, PUB8, PUCHI, PUM10, PUM11, PUM12, PUM13, PUM14, PUM16, PUM17, PUM18, PUM21, PUM22, PUM23, PUM24, PUM3, PUM4, PUM6, PUM7, PUP1,
PUP11, PUP14, PUP17, PUP18, PUP19, PUP4, PUP6, PUP8, PUR2, PUR4, PUR5, PUX4, PWD, PWP2, PXMT1, PXY, PYD1, PYD4, PYK10, PYL1, PYL10, PYL13, PYL2, PYL3, PYL4,
PYL5, PYR1, PYRB, PyrD, QKY, QPT, QQT1, QRT2, QRT3, QS, QUA3, QUL1, QUL2, QWRF4, QWRF7, QWRF8, RAB18, RAB7A, RAB8C, RABA1b, RABA1d, RABA1e, RABA2c, RABA3, RABA4B,
RABA4C, RABA4E, RABA5b, RABA5E, RABA6a, RABA6b, RABB1a, RABB1C, RABC2A, RABC2b, RABG1, RABH1a, RABH1e, RAC10, RAC2, RAC3, RAC6, RACK1C_AT, RAD23A, RAD23B, RAD23C, RAD23D, RAD50, RAD51B, RAD51C,
RAD51D, RAD54, RAD9, RALFL10, RALFL11, RALFL12, RALFL13, RALFL14, RALFL15, RALFL17, RALFL20, RALFL22, RALFL24, RALFL27, RALFL28, RALFL29, RALFL34, RALFL4, RALFL5, RALFL6, RALFL7, RALFL8, RAN-1, RAN4, RANGAP1,
RANGAP2, RAP2.11, RAP2.4, RAP2.6, Rap2.6L, RAP2.7, RAP2.9, RAP74, RAPTOR1, RAPTOR2, RAV1, RAV2, RBCS2B, RbcX1, RbcX2, RBE, RBK1, RBK2, RBL, RBL10, RBL13, RBL15, RBL2, RBL3, RBL4,
RBL5, RBL6, RBL7, RBOH F, RBOHA, RBOHB, RBOHD, RBP-DR1, RBP1, RBP31, RBP45A, RBP47A, RBP47B, RBP47C, RCA, RCAR1, RCAR3, RCD1, RCE1, RCI2A, RCI2B, RCI3, RCK, RCN1, RD19,
RD21A, RD22, RD26, RD28, RDR1, RDR2, RDUF1, RDUF2, RE2, RECA2, RECA3, RECQ4A, RECQ4B, RECQL2, RecQl3, RECQSIM, REF6, REME1, REP, RER1, RER1B, REV, REV1, REV3, RFC1,
RFC2, RFC3, RFI2, RFL1, RFNR2, RFO1, RFR1, RGA1, RGD3, RGE1, RGF2, RGF3, RGF7, RGF8, RGF9, RGL1, RGL2, RGL3, RGLG3, RGLG4, RGP1, RGP2, RGP3, RGP5, RGS1,
RGTA1, RGTA2, RGXT2, RGXT3, RH1, RH36, RH39, RHA1, RHA1A, RHA1B, RHA2A, RHA3B, RHC1A, RHC2A, RHD2, RHD4, RHD6, RHF2A, RHL1, RHM1, RHON1, RHS12, RHS13, RHS14, RHS16,
RHS17, RHS19, RHS6, RIBA3, RIC2, RIC6, RIC7, RID2, RIE1, RIF10, RIK, RIN2, RIN3, RIN4, RING, RING1, RING1A, RING1B, RIP1, RIP2, RIP5, RK1, RK2, RK3, RKD1,
RKD5, RKL1, RL2, RL3, RL4, RL5, RL6, RLF, RLK, RLK1, RLK4, RLK902, RLM3, RLP1, RLP11, RLP13, RLP14, RLP15, RLP16, RLP18, RLP19, RLP2, RLP20, RLP21, RLP28,
RLP29, RLP30, RLP31, RLP32, RLP33, RLP36, RLP38, RLP4, RLP44, RLP45, RLP5, RLP50, RLP51, RLP52, RLP55, RLP57, RLP6, RLP7, RLP9, RLT2, RMA1, RMA3, RMF, RMI1, RMV1,
RNL, RNR1, RNS1, RNS2, RNS3, ROC1, ROC3, ROC5, ROD1, ROF1, ROH1, ROP1, ROP2, ROP9, ROPGAP3, ROPGEF1, ROPGEF10, ROPGEF13, ROPGEF14, ROPGEF2, ROPGEF3, ROPGEF6, ROPGEF7, ROS4, ROT3,
ROT4, ROXY1, ROXY2, RP1, RP2, RPA, RPB5D, RPB5E, RPD1, RPF1, RPF2, RPF3, RPK1, RPK2, RPL15, RPL18, RPL18AA, RPL21C, RPL23AA, RPL23AB, RPL34, RPL9, RPN10, RPN12b, RPN1A,
RPP13, RPP27, RPS11-BETA, RPS13A, RPS15, RPS15AD, RPS19, RPS28, RPS4, RPS5, RPS5B, RPS6, RPSAb, RPT1A, RPT2, RPT5B, RR12, RR13, RR14, RR17, RR19, RR2, RR20, RR21, RR24,
RR3, RR5, RRA1, RRA2, RRA3, RRC1, RRG, RRP4, RRP41L, RRP45a, RRTF1, RS2Z32, RS2Z33, RS40, RS41, RSH3, RSH4, RSL1, RSL2, RSL4, RSR4, RSU1, RSY3, RSZ22, RSZ22a,
RTE1, RTFL1, RTFL11, RTFL15, RTFL2, RTFL21, RTFL22, RTFL3, RTFL5, RTFL7, RTFL8, RTL1, RTL2, RTM2, RTNLB13, RTV1, RUB1, RUB3, RUP1, RUP2, RUS1, RUS2, RUS4, RUS5, RUXF,
RVE8, RWA1, RWA2, RWA3, RWP1, RXF12, RXF26, RXW8, S1P, SAB, SAC3C, SAC51, SAC52, SAC8, SAC9, SADHU1-2, SADHU1-3, SADHU10-1, SADHU3-2, SADHU4-1, SADHU6-1, SADHU9-1, SAG101, SAG12, SAG13,
SAG21, SAG29, SAH7, SAHH2, SAL1, SAL2, SAM-2, SAM1, SAMBA, SAMC1, SAMDC, SAP, SAP10, SAP18, SAP7, SAPX, SAR1, SAR1B, SAR3, SARD1, SARK, SAT32, SAUL1, SAUR15, SAUR21,
SAUR36, SAUR9, SAY1, SBH2, SBI1, SBP1, SBP3, SBPASE, SBT1.3, SBT3.12, SBT3.5, SBT4.12, SBT4.13, SBTI1.1, SC3, SCA3, SCAMP2, SCAMP4, SCAMP5, SCAR2, SCAR4, SCD1, SCE1, SCL1, SCL3,
SCL30, SCL33, SCL5, SCL8, SCN1, SCO3, SCP2, scpl10, SCPL15, scpl16, scpl2, scpl20, scpl22, scpl23, scpl25, scpl28, scpl29, scpl30, scpl31, SCPL32, SCPL34, scpl35, scpl36, scpl37, scpl38,
scpl39, scpl40, scpl41, scpl42, SCPL43, scpl44, SCPL45, scpl46, scpl48, scpl5, SCPL51, SCPL7, SCRL12, SCRL14, SCRL15, SCRL18, SCRL20, SCRL21, SCRL23, SCRL3, SCRL9, SCRM2, SD1-13, SD1-29, SD2-5,
SDC, SDD1, SDE3, SDG11, SDG14, SDG16, SDG2, SDG20, SDG21, SDG25, SDG29, SDG35, SDG38, SDG4, SDH2-1, SDH2-2, SDH2-3, SDH5, SDH6, SDH7, SDN1, SDP1-LIKE, SDR1, SDR2, SDR3,
SDR4, SDR5, SEC, SEC10, SEC14, SEC15A, SEC3A, SEC3B, SEC5A, SEC61 BETA, SECE1, SEF, SEH, SEN1, SEP1, SEP2, SEP3, SERAT1;1, SERAT2;1, SERK1, SERK2, SERK4, SERK5, SERPIN1, SESA4,
SETH2, SETH3, SETH5, SEX1, SEX4, SFC, SFGH, SFH3, SFP2, SFR2, SFR6, SGA2, SGP1, SGR2, SGR4, SGR5, SGR9, SGT, SHA, SHD, SHH1, SHH2, SHI, SHL1, SHM1,
SHM2, SHM3, SHM4, SHM7, SHN1, SHOC1, SHOT1, SHP2, SHR, SHT, SHV2, SHV3, SIAR1, SIB2, SIEL, SIGC, SIGE, SIGF, SIK1, SIM, SIP1, SIP1;2, SIP2, SIP3, SIP4,
SIR, SIS, SIS3, SK13, SK18, SK19, SK2, SK21, SK3, SK32, SK41, SK42, SK5, SK6, SK7, SKdZeta, SKIP1, SKIP16, SKIP2, SKIP3, SKIP5, SKL1, SKL2, SKOR, SKP1,
SKP2A, SKP2B, sks10, sks11, sks13, sks14, sks15, sks16, sks18, SKS2, sks3, sks5, SKS6, sks7, sks8, SKU5, SLAH2, SLAH3, SLD1, SLD2, SLD5, SLG1, SLK1, SLK2, SLK3,
SLO2, SLOMO, SLP2, SLP3, SLT1, SLY2, SMAP1, SMC3, SMC5, SMC6A, SMO1-1, SMP1, SMT1, SMU1, SMZ, SNAP29, SNAP30, SNAP33, SNC1, SNF4, SNF7.1, SNF7.2, SNL4, SNL6, SNOR105,
SNOR111, SNOR77, SnRK1.3, SNRK2.10, SNRK2.3, SNRK2.5, SNRK2.9, SNRNP-G, SNX2a, SOB3, SOG1, SOL1, SOM, SON1, SOS1, SOS2, SOS3, SOS5, SOT12, SOT16, SOT18, SOT7, SOUL-1, SP1L1, SP1L2,
SP1L3, SP1L5, SPA4, SPC98, SPCH, SPDS1, SPDS2, SPI, SPIK, SPK1, SPL, SPL1, SPL10, SPL11, SPL12, SPL14, SPL15, SPL2, SPL3, SPL9, SPP, SPP1, SPP2, SPPL1, SPPL3,
SPPL5, SPS2, SPS3F, SPT, SPX2, SPX4, SQD1, SQD2, SQE2, SQE3, SQE6, SQP1, SQP2, SQS2, SR1, SR45a, SRC2, SRD2, SRF2, SRF3, SRF4, SRF5, SRF6, SRF7, SRF8,
SRO1, SRO2, SRO3, SRO4, SRO5, SRP2, SRPK4, SRS2, SRS3, SRS4, SRS5, SRS6, SRT2, SRX, SS1, SS3, SS4, SSE1, SSL1, SSL2, SSL3, SSP4, SSR16, ST2A, ST2B,
ST4A, ST4B, ST4C, STH, STI, STIPL1, STK, STL2P, STM, STN7, STOP1, STP1, STP11, STP12, STP2, STP4, STP6, STP9, STRS1, STRS2, STS, STT3A, STY8, STZ, SUB,
SUB1, SUC1, SUC2, SUC9, SUE4, SULTR1;2, SULTR2;1, SULTR3;1, SULTR3;2, SULTR3;4, SULTR3;5, SULTR4;2, SUN1, SUN2, SUO, SUR1, SURF1, SUS1, SUS2, SUS3, SUS4, SUS5, SUS6, SUT2, SUT4,
SUV2, SUVH1, SUVH3, SUVH4, SUVH5, SUVH7, SUVH9, SUVR1, SUVR4, SUVR5, SVB, SVL1, SVL2, SVL5, SVP, SVR3, SWAP70, SWEET1, SWEET11, SWEET12, SWEET16, SWEET17, SWEET3, SWEET4, SWEET6,
SWEET7, SWEET9, SWEETIE, SWI2, SWI3B, SWN, SYCO ARATH, SYN4, SYNC1, SYP122, SYP123, SYP125, SYP131, SYP132, SYP21, SYP23, SYP42, SYP52, SYP72, SYP73, SYTB, SYTC, SYTD, SZF1, TAA1,
TAAC, TAC1, TADA, TAF11, TAF14, TAF15, TAF15b, TAF2, TAF4, TAF4B, TAF5, TAG1, TAP38, TAP46, TAR1, TAR2, TAS3, TASIR-ARF, TAT3, TAT7, TBL1, TBL10, TBL11, TBL12, TBL15,
TBL16, TBL18, TBL2, TBL20, TBL21, TBL24, TBL26, TBL27, TBL3, TBL30, TBL34, TBL36, TBL38, TBL4, TBL41, TBL42, TBL43, TBL45, TBL5, TBL6, TBL7, TBL8, TBP1, TCH2, TCL2,
TCP-1, TCP1, TCP10, TCP12, TCP14, TCP15, TCP16, TCP17, TCP2, TCP20, TCP3, TCP8, TCP9, TCTP, TCX2, TDF1, TDP1, TDR1, TDT, TDX, TED3, TED4, TED6, TED7, TEL1,
TEL2, TEM1, TERT, TES, TET10, TET11, TET13, TET14, TET15, TET16, TET17, TET2, TET4, TET5, TET8, TET9, TFIIB, TFIIIA, TFIIS, TFL1, TFL2, TGA6, TGA7, TGG1, TGG2,
TGG3, TGH, TH7, TH8, THA1, THAS1, THE1, THI1, THI2.1, THO1, THO2, THO5, THO7, THX, THY-1, TI1, TI2, TIC, TIC110, TIC21, Tic22-III, Tic32-IVa, Tic62, TIF3B1, TIFY10B,
TIFY7, TIFY8, TIL1, TIL2, TIM10, TIM17-3, TIM44-2, TIM9, TINY2, TIP, TIP1, TIP1;3, TIP2, TIP3;1, TIP5;1, TIR, TIR1, TK1a, TK1b, TKI1, TKL, TKPR2, TL29, TLL1, TLP-3,
TLP1, TLP18.3, TLP4, TLP5, TLP6, TLP7, TLP9, TMAC2, TMKL1, TMM, TMO6, TMT1, TMT3, tny, TO1, TO2, TOC120, TOC132, TOC159, TOC34, TOC64-III, TOC64-V, TOC75-I, TOC75-IV, Toc90,
TOE2, TOM20-1, TOM22-V, TOM2A, TOM3, TOM40, TOM7-2, TOP1ALPHA, TOP3A, TOPII, TOPP2, TOPP4, TOPP7, TOR1, TPC1, TPD1, TPK1, TPK2, TPK4, TPL, TPLATE, TPPB, TPPC, TPPD, TPPF,
TPPG, TPPH, TPPI, TPPJ, TPR1, TPR12, TPR13, TPR14, TPR2, TPR7, TPR8, TPS02, TPS03, TPS04, TPS1, TPS10, TPS11, TPS13, TPS14, TPS2, TPS21, TPS4, TPS5, TPS8, TPST,
TPX1, TPX2, TRA2, TRB1, TRE1, TRFL1, TRFL2, TRFL4, TRFL8, TRFL9, TRM10, TRM11, TRM13, TRM15, TRM17, TRM18, TRM19, TRM20, TRM21, TRM22, TRM24, TRM25, TRM26, TRM27, TRM28,
TRM30, TRM33, TRM34, TRM4, TRM7, TRM82, TRM9, TRN1, TROL, TRP1, TRX z, TRX-M4, TRX1, TRX2, TRX5, TRXF2, TRY, TRZ4, TS1, TSA1, TSB2, TSBtype2, TSC10A, TSD2, TSF,
TSO1, TT10, TT12, TT16, TT2, TT4, TT5, TT7, TT8, TTA1, TTG1, TTG2, TTL, TTL1, TTL2, TTL3, TTL4, TTN1, TTN5, TTN7, TTN8, TUA3, TUA4, TUA5, TUA6,
TUB1, TUB2, TUB3, TUB5, TUB6, TUB8, Tudor1, Tudor2, TUF, TWD1, TWN2, TXR1, ty2, TYRDC, TZP, U1.5, U2.3, U2.6, U2.7, U2A', U2AF35B, U49.1, U6-29, U60.1F, U6acat,
UAH, UAP56a, UAP56b, UBA 2, UBA1, UBA1A, UBC1, UBC10, UBC13, UBC14, UBC17, UBC2, UBC20, UBC22, UBC23, UBC25, UBC27, UBC28, UBC30, UBC32, UBC34, UBC36, UBC4, UBC5, UBC6,
UBC7, UBC9, UBP1, UBP11, UBP13, UBP16, UBP17, UBP19, UBP1B, UBP20, UBP21, UBP23, UBP25, UBP26, UBP4, UBP7, UBP8, UBQ1, UBQ10, UBQ4, UBQ5, UBQ7, UBQ9, UCC1, UCH1,
UCL1, UCN, UCNL, UCP3, UCP5, UDG4, UEV1D-4, UF3GT, UFO, UGD1, UGD2, UGE2, UGE3, UGE5, UGP1, UGP2, UGP3, UGT71B5, UGT71B8, UGT71C1, UGT71C3, UGT71C4, UGT72B3, UGT72E1, UGT72E2,
UGT72E3, UGT73D1, UGT75B1, UGT76E1, UGT78D1, UGT78D3, UGT84A1, UGT84A2, UGT84A3, UGT84A4, UGT84B1, UGT84B2, UGT85A3, UGT85A5, UGT87A2, UGT88A1, UGT89B1, UKL2, UKL5, ULI3, ULP1D, ULT2, UMAMIT1, UMAMIT11, UMAMIT12,
UMAMIT13, UMAMIT14, UMAMIT15, UMAMIT17, UMAMIT19, UMAMIT21, UMAMIT24, UMAMIT25, UMAMIT29, UMAMIT30, UMAMIT31, UMAMIT34, UMAMIT35, UMAMIT37, UMAMIT39-psi, UMAMIT4, UMAMIT40, UMAMIT42, UMAMIT43-psi, UMAMIT45, UMAMIT47, UMAMIT7, UMAMIT8, UND, UNE12,
UNE15, UNE17, UNE18, UNE5, UNE7, UNE9, UNG, UP6, UPB1, UPI, UPL6, UPL7, UPS1, UPS3, UPS4, UPS5, URE, UREF, URH1, URH2, URO, USP, UTR1, UTR2, UTR5,
UTR6, UVH1, UVH3, UVI4, UVI4-LIKE, UVR3, UVR8, VAB1, VAB2, VAB3, VAD1, VAL3, VAM3, VAMP713, VAP27-1, VAP27-2, VAR1, VAR3, VAT1, VCL1, VCR, VCS, VDAC1, VDAC2, VDAC3,
VDAC5, VEL1, VEP1, VFB1, VFB2, VFB3, VGD1, VGDH1, VGDH2, VHA-A, VHA-A1, VHA-A3, VHP2;2, VIIIA, VIM1, VIM2, VIM3, VIN3, VIP1, VIP2, VIP3, VIP4, VIP5, VIT1, VLN1,
VLN2, VLN4, VMA10, VND7, VPS11, VPS24.1, VPS24.2, VPS25, VPS26A, VPS28-1, VPS35A, VPS45, VPS46.1, VPS54, VPS9A, VRN1, VRN2, VRN5, VSP1, VSP2, VSR1, VSR2, VSR5, VSR7, VTC5,
VTE1, VTE5, VTI13, VTI1B, WAG1, WAG2, WAK1, WAK2, WAK3, WAK4, WAKL1, WAKL2, WAKL3, WAKL4, WAKL5, WAKL6, WAKL7, WAT1, WAVE5, WAVH1, WAVH2, WDR5b, WEB1, WEE1, WES1,
WHY3, WIH1, WIH2, WIP1, WIP2, WIP4, WIT2, WLIM1, WLIM2a, WNK1, WNK10, WNK2, WNK4, WNK7, WNK9, WOL, WOX10, WOX11, WOX12, WOX13, WOX14, WOX4, WOX5, WOX8, WPP1,
WPP2, WPP3, WRKY10, WRKY11, WRKY13, WRKY14, WRKY17, WRKY2, WRKY20, WRKY24, WRKY25, WRKY26, WRKY28, WRKY29, WRKY3, WRKY31, WRKY32, WRKY33, WRKY34, WRKY35, WRKY36, WRKY38, WRKY39, WRKY40, WRKY41,
WRKY42, WRKY43, WRKY46, WRKY47, WRKY48, WRKY49, WRKY53, WRKY54, WRKY55, WRKY56, WRKY58, WRKY59, WRKY60, WRKY61, WRKY62, WRKY65, WRKY66, WRKY69, WRKY7, WRKY70, WRKY72, WRKY75, WRKY8, WRR4, WSD1,
WSIP2, WTF9, WUS, WVD2, WYR, XBAT31, XBAT33, XBAT34, XCP2, XCT, XDH1, XF1, XGD1, XI-I, XIA, XIB, XIC, XID, XIE, XIF, XIG, XIH, XIK, XIP1, XK-2,
XLG1, XLG3, XND1, XPB1, XPB2, XPL1, XPO1A, XPO1B, XRCC2, XRCC3, XRN3, XRN4, XSP1, XT2, XTH1, XTH11, XTH12, XTH17, XTH18, XTH19, XTH24, XTH25, XTH28, XTH29, XTH3,
XTH30, XTH31, XTH32, XTH33, XTH5, XTH6, XTH7, XTH8, XTR6, XW6, XXT5, XYL1, XYL4, XYLT, XYP2, Y14, YAB5, YAK1, YAO, YCF37, YKT61, YLMG1-2, YLS2, YLS5, YLS7,
YLS9, YSL1, YSL3, YSL4, YSL5, YSL6, YSL7, YSL8, YUC10, YUC11, YUC2, YUC3, YUC4, YUC5, YUC6, YUC7, YUC8, YUC9, YY1, Z-ISO, ZAC, ZAP1, ZAR1, ZAT, ZAT11,
ZAT6, ZAT7, ZCW7, ZF1, ZF14, ZF2, ZF3, ZFHD1, ZFN2, ZFP2, ZFP3, ZFP4, ZFWD1, ZIFL1, ZIGA4, ZIM, ZIP11, ZIP2, ZIP4, ZIP6, ZIP8, ZIP9, ZKT, ZML1, ZML2,
ZPR1, ZPR2, ZPR4, ZTL, ZW18, ZW2, ZWI
